L-DOPA binding
Danio rerio, Gene Ontology annotations

Binding to L-DOPA, the modified amino acid (2S)-2-amino-3-(3,4-dihydroxyphenyl)propanoic acid.

Identifier: GO:0072544
Parent terms: is a amino acid binding; is a carboxylic acid binding; is a modified amino acid binding
Aspect: molecular function
Evidence codes: IEA electronic annotation

Genes annotated directly (1):
- gpr143 (G protein-coupled receptor 143): enables, IEA
